Paracottus knerii: curated Gene Ontology annotations
Source: UniProt-GOA
Evidence codes: ISS sequence or structural similarity

G protein-coupled opsin signaling pathway (biological process, GO:0016056)
- rho (Rhodopsin): involved in, ISS

absorption of visible light (biological process, GO:0016038)
- rho: involved in, ISS

transducin-mediated opsin signaling pathway (biological process, GO:0141190)
- rho: involved in, ISS

11-cis retinal binding (molecular function, GO:0005502)
- rho: enables, ISS

G protein-coupled photoreceptor activity (molecular function, GO:0008020)
- rho: enables, ISS

membrane (cellular component, GO:0016020)
- rho: located in, ISS

photoreceptor disc membrane (cellular component, GO:0097381)
- rho: located in, ISS

plasma membrane (cellular component, GO:0005886)
- rho: located in, ISS
